Organism: Homo sapiens
Source: Harmonizome dataset GeneRIF Biological Term Annotations
Set type: biological term
Association: gene-biological term associations from literature-supported statements describing functions of genes
Measurement: association by literature curation

Genes (16):
MMP14, FN1, PDGFRB, POU5F1, NOTCH1, MAGED2, ACE, TBX1, PAX8, ITGA11, ITGA5, VEGFA, PDGFRA, VENTX, SOX2, HOXD13

Gene set: mesodermal
